Organism: Canis lupus familiaris
Source: Gene Ontology annotations
Aspect: biological process
Evidence codes: IBA biological aspect of ancestor; IEA electronic annotation

Genes annotated directly (2):
- NUP205 (nucleoporin 205): involved in, IBA; IEA
- NUP35 (nucleoporin 35): involved in, IBA; IEA

Genes annotated directly: involved in, IEA (4):
- NUP54 (nucleoporin 54)
- NUP133 (nucleoporin 133)
- NDC1 (NDC1 transmembrane nucleoporin)
- TPR (translocated promoter region, nuclear basket protein)

Further genes annotated to more specific terms (5):
NUP107, RTN4, NUP98, NUP153, TMEM170A

GO term: nuclear pore organization
A process that is carried out at the cellular level which results in the assembly, arrangement of constituent parts, or disassembly of the nuclear pore.
Identifier: GO:0006999
Synonyms: nuclear pore organisation
Parent terms: is a nucleus organization; is a protein-containing complex organization
Child terms with annotated genes: nuclear pore complex assembly (6)
